Organism: Homo sapiens
Source: Harmonizome dataset GO Biological Process Annotations
Set type: biological process
Association: gene-biological process associations from curated gene annotations
Measurement: association by literature curation

Genes (9):
MIXL1, PF4, N4BP2L2, CIB1, PRMT1, GABPA, HES1, NOTCH1, HES5

Gene list: negative regulation of hematopoietic progenitor cell differentiation
Any process that stops, prevents or reduces the frequency, rate or extent of hematopoietic progenitor cell differentiation. (Gene Ontology, GO_1901533)
Link: http://amigo.geneontology.org/amigo/term/GO:1901533
